# galactokinase deficiency

Organism: Xenopus laevis
Source: Alliance of Genome Resources disease annotations
Evidence codes: IEA electronic annotation

A galactosemia that involves an accumulation of galactose and galactitol secondary to the decreased conversion of galactose to galactose-1-phosphate by galactokinase.

Associated genes (1):
- galk1.L (galactokinase 1 L homeolog): implicated via orthology, IEA based on GALK1 (Hsa)

Identifier: DOID:14695
Synonyms: deficiency of galactokinase; GALAC2; galactokinase deficiencies; galactokinase deficiency disease; galactokinase deficiency diseases; galactokinase deficiency with cataracts
Parent terms: is a galactosemia
